GO0051259 protein oligomerization
Mus musculus, miEAA, miRWalk GO mature

microRNAs (27):
- mmu-miR-29a-3p
- mmu-miR-541-5p
- mmu-miR-30e-5p
- mmu-miR-26a-5p
- mmu-miR-107-3p
- mmu-miR-146a-5p
- mmu-miR-297a-5p
- mmu-miR-17-5p
- mmu-miR-15a-5p
- mmu-miR-206-3p
- mmu-miR-103-3p
- mmu-miR-7b-5p
- mmu-miR-29c-3p
- mmu-miR-324-3p
- mmu-miR-340-5p
- mmu-miR-301b-3p
- mmu-miR-425-5p
- mmu-miR-362-5p
- mmu-miR-181a-5p
- mmu-miR-223-3p
- mmu-miR-149-5p
- mmu-miR-19b-3p
- mmu-miR-190a-5p
- mmu-miR-29b-3p
- mmu-miR-503-5p
- mmu-miR-16-5p
- mmu-miR-1a-3p
